Bed nuclei of the stria terminalis, anterior division, juxtacapsular nucleus
Mus musculus (genes given as human orthologs), Harmonizome dataset Allen Brain Atlas Adult Mouse Brain Tissue Gene Expression Profiles

Set type: tissue
Association: gene-tissue associations by differential expression of gene across tissues
Measurement: gene expression by in situ hybridization

High expression (1149):
SLC28A3, PDPK1, MAK16, CEP162, DOCK10, RPS6KA4, FANCD2OS, SLC39A2, METTL9, USP12, ZFAT, ZNF668, TAB3, OR8I2, FAM110B, RGS2, UPK3BL1, PRSS27, TEX56P, MED20, KCNQ5, ZNF667, LIG4, DZIP1L, REM2,
C11orf52, RSF1, CD22, MAN2B1, SELENBP1, CLCF1, SNX18, LOC101929469, SH3RF2, MED16, ARHGEF9, CHRNG, CHRNA2, TLL2, CCDC175, RFC2, STK33, RNF8, KCNJ2, TINAGL1, CEP89, RGS20, CDC42EP3, SLC35D3, SEMA4D,
DCLRE1C, RIIAD1, SEMA4B, SPOCK3, PDE1C, NRIP2, ZNF287, TECRL, TINF2, OR10V1, LZTS3, TCAF1, ZFYVE21, RUBCN, STK26, BPIFB4, CHMP3, FLRT1, GTF3A, CLCA2, RBBP9, ERGIC2, HMBS, NR2E1, HTR1B,
ATXN7L2, DPY19L3, PABPC4L, ICAM1, DUSP22, ZFP64, SEC31B, ABCD1, SMARCA1, ALDH3A1, FUT2, POLD1, SGCZ, ZNF280C, GDPD3, GCLC, VWC2L, ZNF524, TPRG1, GPKOW, NLRP9, ALOX15, ADCY5, NHEJ1, DLX6,
CDHR3, GRHPR, RAPGEF6, RIC8B, E2F5, AKAP1, KCTD11, MEOX2, KDELR1, RAI1, AP1AR, NUP205, SLC40A1, PWWP2B, SPTBN4, MAGED1, ZNF592, IPPK, FAAP20, PTBP3, SCX, BNIPL, CPB1, PLEKHA3, BCL11B,
WFS1, USP13, SPEG, MRTFA, HTR7, KLHL29, SF3B1, DEPDC5, ERBIN, PHC1, ZNF558, DNAJB8, BRAF, AKAP3, CDK2, MMRN1, CDCA4, NAA25, SRSF7, MPHOSPH9, COL6A1, PCNP, TRAIP, SH2D5, TIGD3,
SRD5A2, GADL1, CCDC9B, PLCL2, SPTBN1, MSX2, POLD3, SAMD12, SYCE1, ELAPOR1, IL36R, ALX4, MAP2, PCMTD1, GNB4, POPDC3, CACNA2D3, CD2BP2, LSM11, AUNIP, ITGAL, EZR, TSC2, CPVL, KCNA4,
TOMM70, XPA, PRAM1, VPS51, MB, RC3H1, CCNA2, ACTR5, ZC3H12D, CPNE5, RGS9BP, CYB561D1, TRIM39, RPGR, ZC3H11A, RALBP1, MOB1A, ZSWIM5, MAJIN, TRIM59, SESN3, UBAC1, SUMO3, AFG1L, ITGA5,
GRM3, WNT3A, FFAR3, GORAB, MOSPD2, B9D1, DCAF13, PAPOLB, TMPRSS7, TCF21, MIEF2, MAN1A1, QSOX2, MLLT10, RBM11, CSN3, CNGA1, GPR19, FAM120C, GNAL, RMDN1, ADORA2A, MAP2K1, SLC11A1, RPS6KA5,
ZNF773, BEND7, SPG21, ADSS2, TMED1, ALKBH1, HNRNPM, PLEKHA4, BPI, CALB1, TMTC4, HPCA, PDE10A, GPR83, FYB2, TDRD6, DSTYK, GJB3, ARHGAP23, CCNB3, HNRNPH3, GTF3C1, DSC1, CEBPA, FKBP1A,
SLC45A2, PPP1CA, BAIAP2L2, UGT3A1, NETO1, CHST1, CA13, WDR37, ADISSP, RAB31, OSER1, MRE11, EFCC1, WNT2, GDNF, CLNK, CTRL, KLHL7, AZGP1, SMAD4, ZNF250, ACTN1, CRYBG3, ST8SIA3, CD300LB,
PTCHD3, SCMH1, APOBEC4, MYO3B, LRRTM3, OBSCN, AHRR, SMPD3, IKZF2, ZSCAN12, PHKA1, PDYN, CCNL1, GPR6, CPB2, FANCL, SAP18, PTPN5, TESC, GALR2, CA11, GATB, PPP1R21, HSF2BP, WDR17,
CPSF3, CDK4, TEX47, CHMP6, KDM3B, NPB, RXRG, TACR1, TRERF1, SNTB1, CYP11A1, C16orf78, SLFNL1, HEXB, ELMOD1, TRIM6, TRAF4, KLHDC9, RBM28, ABCC5, VSIG10L, PLD4, MARVELD2, TMC2, CSNK1G1,
NAA40, INF2, PPP1R1B, POLR3B, C3orf70, MSL3, ITGB1BP1, RXFP2, LTO1, TNFRSF14, TAS2R46, SELENOW, BBS5, OPN4, MFSD8, CTNNA3, RYR1, POU3F4, H1-3, BPIFB6, TXNDC16, GSTM3, SMAD9, SLC35E1, PPP1R2,
GPRASP3, FLRT3, USP30, PPARA, NEMP2, MGA, DTWD2, ZNF180, GRM7, STRN, BBS2, CLEC12A, SUN2, SMIM7, LRP1B, KAT14, DRD1, ZNF43, DUSP11, AKR1C3, FAM171A1, RAC2, CRABP1, SYNDIG1L, PARD3,
FHIP2B, WDR4, SLC25A27, CACNG3, TRPA1, IFT20, CDH17, CEP170, ZSWIM6, MAN2C1, IRF8, BABAM2, FLJ22184, TPST1, GEMIN8, SNAI3, SHLD2, PPP2R2A, EPHX2, PDE11A, NPHP1, ADCK1, SKIC3, SLC25A53, SH3GLB2,
TAC3, GCDH, HIGD1C, GRIPAP1, DIAPH1, SREBF2, CAPS2, ZMYM5, SOWAHA, ARAF, ARG2, ATP5MF-PTCD1, FNDC9, TSHB, SCYL3, HRAS, SNCAIP, S1PR3, RCN3, SH3GL3, AP1S1, CACNG4, TRRAP, HHIPL1, TMEM167B,
XIRP2, OR10W1, RAB8A, KLHL5, KDM3A, SNX25, OPRK1, DNM1, SERPINA9, LENG9, ARHGDIB, SYT6, NFATC2, LRRC26, GPR88, GSG1L, ZMPSTE24, SERTAD4, CHSY3, LONRF3, USP42, ACTL6B, ZBTB12, CIRSR, CEP68,
RASD2, TTYH1, AREL1, IL12B, DPF1, GPR146, PKP1, GK2, DYNLT1, FGFBP1, DRD2, GTF2H3, LOC100505767, SLPI, SORBS1, VWA2, ZNF462, SPATA16, CHRNA10, MATCAP1, ALG14, ZIC4, FCHO1, WDR11, CDC14A,
MDH1B, OR8H1, ARPP19, SHANK3, RBL1, DLX4, GABRR2, FBXL8, TDRP, ZNF407, CNST, UGT2A3, THBS3, PRSS16, CDO1, QTGAL, LENG1, RAP2B, RAB40B, BCR, ZNF511, TRA2A, ZBTB25, ATP8A1, CADM1,
ZBTB34, TRIM50, EBNA1BP2, CD84, ACY1, ERLIN1, PTPN23, CHKA, FAM221A, GAPDHS, GLT6D1, FPGS, CHMP1B, TMPRSS15, CHRM4, SERPINE2, ASXL2, TP63, ITPRIPL1, FBXO25, NSMCE2, ZDHHC7, ACTRT2, MYT1L, STXBP3,
PPP3CA, LRP6, MRGPRD, MELK, SPINDOC, MANEA, MAPKBP1, MIS18BP1, P4HA1, DGKB, TBC1D8, CHST15, FGF9, BLOC1S4, EEIG1, SIM2, DENND4A, EFHC2, PRKAR2B, HOXC8, ACER2, BCOR, ACKR3, RNPEP, RGS9,
RASGEF1B, TRIM38, ABCC12, RANBP17, PIK3R2, CD300C, USF3, OR4C45, SPIDR, DENND6A, ZNF189, SFT2D1, SAP30BP, C6orf62, BCL7A, STXBP4, PCDHGB6, ANTXR1, ARHGAP10, DOCK2, SLC6A19, TACC3, RPS6KA3, ITGAV, NPY2R,
TEX46, IL18, LAMC1, NHLRC3, CTCF, OXTR, HIRIP3, ZNF704, CDK19, PPP1R9A, MYRF, MARK2, MBNL1, ODAPH, ZMYM6, FYB1, PDE3A, SMURF2, MCMDC2, PGAP1, ZNF804B, AQP2, POLK, DGKH, GLYAT,
OR52B4, VSIG2, NCOA5, TRAT1, CCDC81, GABRD, RNASE13, SSR2, AEBP2, MBNL2, RIPK1, CEBPD, GFI1, SETD1A, ALG10, GADD45B, PRLHR, UBTF, CPA2, VN1R4, APOA1, PIDD1, SENP8, SMARCC1, CYB5A,
MIB2, SLC12A9, MEIS2, EDN2, GUCY1A1, SYTL5, ARL5C, RASSF1, ANKRD61, GPRIN3, MTA1, LRATD1, SBF2, ANKRD11, MCM3AP, TTC12, TMEM131L, ORC4, CEP63, CCDC181, SPTY2D1, LZTS1, CA1, PKD1L1, C16orf95,
TTC8, LINS1, NPHS2, ERC2, SACK1B, CACNB1, GNG7, NEDD9, FTMT, LCORL, PLIN3, OR4D5, MBIP, OSCP1, CCNA1, TET1, C1orf174, FXYD5, DLG4, SP8, GABRB3, UTP11, SRRT, MBD3, BPTF,
SAA2-SAA4, CUTC, MINDY4, TENT2, PCDHGA8, GMPR, MRNIP, NPTX2, RAB22A, SRM, STAG2, OPN1LW, FOXS1, CST5, SPIN4, GPR152, CDK15, ADGRV1, LTK, CARF, FBXL5, SLC15A4, CLVS1, SNAPC5, PLAC8,
NOL6, TYROBP, KRT81, AGAP1, MS4A2, MYO1B, TRANK1, PTGES, DGAT2, AMN, SFI1, XKR6, NSD2, SPATA3, SOX8, HDGFL3, CA12, CYP4A11, KHDRBS1, LRCH2, SPATA19, CASP6, SLF2, PRKCH, CACNA1E,
ZBTB14, SYNPR, PSD, ANKRD42, SYF2, ST18, IL5RA, NUP214, PLPP7, LCA5, PNMT, ARMC2, LMCD1, CENPB, POFUT1, ALX3, C19orf81, CCDC17, AICDA, TMOD1, SLC8B1, YTHDC2, RCC2, PIERCE1, CBY1,
SLFN5, ZNRF4, OSBPL8, CPPED1, TMEM164, ATR, GNG10, CDC5L, MN1, SAXO1, TTYH3, SHKBP1, MLANA, PHETA2, LMO4, WIPI1, GSKIP, CBX1, COMT, VPS4B, SLC22A1, CHTF8, KIF11, C11orf96, TWNK,
MICALL1, TREM1, BRCA1, ZMYND10, MRTFB, RPRD1A, P2RY12, TNS3, TMED7, SLC2A9, C5AR2, BAIAP2, FAM114A2, ASB7, LTA4H, RIPOR2, PSIP1, GATA1, MVP, RIOK2, ZEB1, LINGO3, LRRC46, RNASET2, CERCAM,
C14orf180, SPATA13, RFTN2, NTN4, TREM2, SLC31A2, FAAP100, CPNE3, CCDC187, FAM76A, KLHL41, SYNGAP1, ALK, ADGRB3, R3HDML, TMEM132C, TMEM273, RASSF10, PRR15L, SLC22A24, RGL1, JAK2, PDS5B, GSTCD, DUSP19,
ZNF516, ZCCHC7, COBLL1, NTPCR, GPSM1, KLHL10, OPA1, RNF34, CSMD3, HNRNPDL, NUP160, SPATS1, SLMAP, CHD3, ZNF235, LRIF1, PDCD10, BPIFA1, MGAM, TCAP, TMEM40, TSSK2, ANTXRL, TSLIG3A, SLC35B4,
TTC29, CFAP90, GALNT6, PROM1, BANK1, SERPINB4, DPM1, LGALS4, TRIM21, THEM5, KNL1, ZBTB43, DDX18, AQP3, DPYS, MARCHF10, LRRC19, SYT10, AMTN, RPL7L1, FOXO3, GCAT, PPP1CB, EED, JMY,
CACNA1H, NUP93, NEUROG1, DLG2, PPP1R16B, RAD18, AGPAT1, PCDHGA9, MTDH, PLIN1, DBR1, RNF122, METTL5, IL17F, GFY, AJAP1, CCND2, SPAG11B, SNX8, N4BP2L1, SYS1, GRIK2, TAFA3, ABCC6, PPP1R35,
ZC3H6, ZBED5, ZBED3, ADGRF5, CROCC, SYT14, KCNA5, ZNF613, ZNF512B, BBS10, EIF3M, GTSF1, SPATA6, TOMM20, MTERF1, C8orf82, ELP5, TTC7A, HEBP1, MFGE8, LRRC10, INTS14, CBR3, GTF2A1, FBLIM1,
BCAP29, VWDE, CLIP4, RAB11FIP2, ZNF319, ALAS2, RCCD1, CPNE2, SLC7A6, UPF1, TIMM44, MCTP1, NANOS1, PPP2R5D, SPATA9, BTG3, PKN1, OSBP, CD163, PIANP, JPH4, CACNA2D4, PTER, ACVR1C, PLXNA2,
GP1BB, CNNM3, ITGAM, ACSM5, PDE8A, RBM12B, RARB, BNC1, DTYMK, CNTNAP3, SCN5A, TET2, CLSPN, LOC101928991, C1QA, MCCC2, RGS4, GABRA4, NUP35, LIMK1, ADAMTS5, DGUOK, RASGRP2, RASGEF1A, PSPN,
SRPK3, GAREM2, CHLSN, B4GALT4, ARHGAP27, IGFBP4, TMEM243, NRP1, RAPGEF2, STC2, CARHSP1, ZDHHC2, UCN3, AKAP11, CERS5, AFM, LOC390937, MAF1, CPSF4, RIPK2, LGALS12, PCDHA4, RNF138, C1orf210, ZDHHC14,
LRIT2, TAMM41, GDF15, ACSF3, BDKRB2, WNT8A, NR2C2AP, UCMA, S100PBP, PDCD6, RRAGD, HACE1, KLK9, TRIP6, CENPM, FKBP5, KCNIP2, CR2, KY, HUS1B, CAMSAP2, DDOST, GALNT13, TSPO2, BRIP1,
ZSCAN21, COQ10B, OOEP, SAMD8, LRRC18, LHX6, TLX1, IL17RD, NT5C1B, KLKB1, IVNS1ABP, PDZD8, PCDHGA10, TMC1, SMPDL3A, CDIN1, ROM1, ZFP82, FAM167B, MAP3K2, INPPL1, AIMP1, NSG2, TOP1, INHA,
CDK2AP2, ZKSCAN2, TIPE1, MPZL1, CERS1, BAK1, OR51T1, TMEM14A, CSRP3, COL16A1, FCRL5, GLCCI1, GSX2, MIA2, SREK1, ZAN, PCDH11X, PER1, ZNRF1, ECEL1, FFAR2, SFMBT2, STK32C, SNRNP70, TDRD7,
GRID1, PLK4, XPO5, GCNT2, YY1, TMCO6, BUB1B, POLR1G, TTPA, GRIA1, NHERF1, PITX3, CCR2, OTULINL, ST6GALNAC3, OTOF, CEP128, FASTKD2, ZNF488, CASP4, ME3, PLXNB3, BANF2, CD47, P2RY1,
MBD5, ARPC1A, CYP2C9, KCNK4, NPM2, EOMES, CRTC1, ATF6, WRAP73, PLXNC1, LOC728637, PKD2L2, CRB1, UBN1, ATP2B3, SYT5, ZDHHC24, HSD17B6, ST6GAL2, ING4, PDE7B, DEDD, USP48, TSPAN11, SPACA7,
PRP4K, ZNF483, THNSL2, RCE1, CSF3R, ERICH6, NR2F2, FAABTP, CFAP107, FGFRL1, MSLN, NGRN, ZBTB20, CCDC14, CASC3, GADD45G, RBM27, RABIF, PCDHGB2, GLCE, PTH2R, CD4, PTTG1IP, UNC93A

Low expression (454):
RNF41, MYH3, AGXT2, RNF185, PRKAA2, TRAM2, TMCO1, ZBTB41, MAST4, MCM9, RHOJ, ZNF420, MEX3A, OR1J1, LIFR, C1QTNF9B, ALG1, IMPA2, RB1CC1, RHOC, SLC35F6, AIFM3, CSTPP1, CLYBL, CNOT4,
MEI4, FTH1, AIMP2, PSME3, INA, ELOC, BPIFA3, UCHL5, LTC4S, HIF1AN, CTLA4, NRN1, MRPL35, OLFM1, TMEM255B, F9, IL11RA, HOXC4, LSMEM1, ZNF473, HSPB6, MAST1, ACRV1, ISM1, STAP2,
B3GALT2, HEMK1, SLC23A2, KATNB1, B3GNT7, PRR23A, GEMIN4, VGLL4, NTNG2, EXO5, KLHDC2, MMP20, ADCY8, PKD2L1, TMEM150C, COL5A3, SLC38A12, TMEM97, ZRANB3, PPM1B, CYP39A1, ZDHHC5, TBX10, COA4, LPAR5,
NFIB, CPTP, MTCH2, ZFP69, NT5M, SNTA1, RHBDF2, CLDN10, LARP1, INTS8, CD34, ADAM2, MTFP1, ATL3, MED22, STRIP1, WFIKKN1, PFDN4, KRT27, CYP2E1, CSDC2, GPR87, PNLIPRP2, OR52L1, FMO4,
GRAP2, MAP2K2, HERPUD1, CDYL2, ZNF382, PSMC3, MRPS28, PPM1G, TM9SF1, ANKRD13D, CDS2, FBN1, HECW1, UAP1L1, FUNDC1, PIK3C2G, LAPTM4A, VSTM4, SMTNL2, ADRA2A, IDE, MROH9, GALNT9, TTLL5, MFSD12,
TEX261, COX6B1, GLIS3, DGKE, SACK1H, NECTIN1, ZBTB4, KCNU1, SIGLEC9, KCNJ3, HAO2, EPG5, CHMP2B, CCBE1, CYP24A1, PALM2AKAP2, AQP11, RABEP2, SYP, JHY, TIMM10B, CFLAR, SLC51A, STOM, CYP4F8,
DNAJC6, RPP25, KLC2, CENPN, GJA8, FRMPD1, RUSC2, SLC25A22, HAX1, ARL8A, ENTR1, KIF21B, DUOXA2, DVL3, PPM1L, MAPKAPK2, TRMT6, ARHGDIG, SLC39A9, C10orf88, SYT13, SYPL2, NAA20, TRAF5, FDFT1,
PRNP, ERCC6L, KCNE4, TNK1, CLN3, ST8SIA5, SRP54, IL2RA, CSNK2B, PRELP, LOC102723903, ATOSB, PRSS38, GAS1, RNF130, TMEM232, PAICS, YIF1A, NEFH, SLAMF9, FAM228B, CCNJ, TMEM128, PHYH, RPL3L,
SNX12, H1-0, SP6, PRODH2, ASF1A, FAM170B, MICB, HSF2, USP36, NTF4, NLRP5, ABHD16B, RIGI, B3GAT3, IFNK, SH3GL2, ZSWIM3, TESK1, KCNMB2, TTC4, CASTOR1, SEPTIN3, TMEM9B, TFRC, THAP1,
ZFP3, SNX11, HAPLN4, GK, SLC25A36, CMTM7, DDX59, DOCK11, HDHD2, MFSD6, PDP2, IL2RB, GON4L, REEP6, ATP6V0A4, PIP4P2, GASK1A, KDM8, CWF19L2, IRGM, TMEM267, TMEM108, ARMH4, OR6B1, CTXN2,
HSPB2, MASTL, CMC2, AGAP3, SCAND1, CD164L2, ARHGAP17, IGSF21, ST3GAL3, PIK3AP1, GNS, KIF1A, PADI1, MRPS35, WWOX, LIMS1, SNCG, ART4, CANT1, NR4A2, STMN3, RFXANK, KRT84, SIDT1, PIGC,
GPR18, LRRC59, MCOLN2, ATP9B, IGF2R, BLM, COQ6, AMIGO1, PID1, DNAAF2, ZNF697, LACC1, POU2F1, APBA1, SAT2, SPATA20, OCM, NUDT5, ARL11, SEC23A, CCDC136, NCKIPSD, DDX3X, FAM163A, OR3A3,
GAS6, FAM174C, STXBP1, MIPOL1, STAT1, ENDOV, MAP3K8, MARK4, RNPS1, HUS1, MIF, DLX1, MRPL43, PTDSS1, NOP53, VPREB3, USP16, FASN, BAZ2A, ARL5A, PLEKHO2, TBCB, MRPS34, GNG3, RBIS,
ARHGEF37, CYSLTR1, ZG16, PSMB4, LRRC57, TWF2, HSD17B12, DNASE1L1, TNFSF13B, TTLL12, CRKL, PDSS1, HYAL2, YWHAH, CDK16, TXNDC15, NCF1, ANKRD34C, PCGF1, SNAP91, MRPL48, CLDND1, SNCB, GFI1B, BTBD3,
SLC35A3, HECTD2, SZT2, CRPPA, UGT2B28, CACYBP, RASSF7, PNPLA2, GNAS, PRKAB1, PRSS22, GZMH, PPA1, SNRNP25, DDX47, ZFP42, CNTN4, ZNF639, MYF5, DOK4, JUND, LYNX1, GPR137, TEX44, S1PR4,
CFAP74, UVSSA, UBXN2A, MAVS, OAS3, IFNGR1, IFIT2, PIN1, RIBC2, NKPD1, CKMT2, GLRB, ZFYVE19, PDE6B, PLIN5, SLITRK1, ATP5F1A, CXCL16, NYAP2, KAT8, NALF1, HNF4G, KIFC3, IFIT1, SMAGP,
PRMT7, SLC5A1, GLI2, B3GALT4, PAK4, MYL1, PPM1A, SUSD4, NR1D1, ZNF48, PACSIN2, RPS10, DHX34, MKLN1, NRBP1, RABGAP1, TADA2A, AP3B1, ACAA2, ZCCHC17, TM6SF1, DTX1, CDK2AP1, SPHKAP, CDC26,
NUP54, AKR7A2, WDR77, TNFRSF21, SRSF11, MRPL22, FOXI2, IGFN1, NID2, TRIM25, ATP5PO, EIF4G3, IFNLR1, GALNT1, NPVF, MRPL57, OPTN, CLINT1, MRPL18, SPATA7, KLHL27, RBM38, KCNC4, GPAT2, ZCCHC2,
CSHL1, CHD1, NHLRC2, TNFSF4
